# lipid catabolic process

Organism: Candidozyma auris
Source: Gene Ontology annotations
Aspect: biological process
Evidence codes: IEA electronic annotation

The chemical reactions and pathways resulting in the breakdown of lipids, compounds soluble in an organic solvent but not, or sparingly, in an aqueous solvent.

Genes annotated directly: acts upstream of or within, IEA (16):
- CJI97_004241
- B9J08_004173
- CJI97_004236
- B9J08_004156
- CJI97_004239
- B9J08_004177
- B9J08_004175
- CJI97_004240
- B9J08_004172
- CJI97_004174
- B9J08_004176
- B9J08_002377
- CJI97_004237
- B9J08_004111
- CJI97_001922
- CJI97_004220

Further genes annotated to more specific terms (14):
- B9J08_001741
- CJI97_003560
- B9J08_002814
- B9J08_004010
- CJI97_004013
- CJI97_003694
- CJI97_003701
- CJI97_002402
- B9J08_003486
- B9J08_003621
- B9J08_000949
- CJI97_002401
- CJI97_002870
- B9J08_003628

Identifier: GO:0016042
Synonyms: lipid breakdown; lipid catabolism; lipid degradation; lipolysis
Parent terms: is a lipid metabolic process; is a catabolic process
Child terms with annotated genes: fatty acid catabolic process (6); phospholipid catabolic process (8)
